Transcription factor: HAC1 (transcription factor HAC1) (part 1 of 4)
Species: Saccharomyces cerevisiae
Database: TFLink, small-scale evidence

Targets (831):
- BCD1: array technology/partial DNA sequence identification by hybridization,footprinting,full identification by RNA sequencing [Yeastract]; PMID 24170807, 30016623, 16880382
- DDE1: footprinting,full identification by RNA sequencing [Yeastract]; PMID 30016623, 24170807
- GLK1: footprinting,full identification by RNA sequencing [Yeastract]; PMID 30016623, 24170807
- MHF2: footprinting,full identification by RNA sequencing [Yeastract]; PMID 30016623, 24170807
- OYE2: array technology/partial DNA sequence identification by hybridization,footprinting,full identification by RNA sequencing [Yeastract]; PMID 30016623, 24170807, 16371132
- ECM34: footprinting,full identification by RNA sequencing [Yeastract]; PMID 30016623, 24170807
- HIS5: footprinting,full identification by RNA sequencing [Yeastract]; PMID 30016623, 24170807
- YGR121W-A: footprinting [Yeastract]; PMID 30016623, 24170807
- COS3: inferred by curator [Yeastract]; PMID 12051917, 24170807
- GCN4: footprinting,reverse transcription pcr [Yeastract]; PMID 23794510, 30016623, 24170807
- GEP4: footprinting [Yeastract]; PMID 30016623, 24170807
- HSE1: footprinting,full identification by RNA sequencing [Yeastract]; PMID 30016623, 24170807
- GDH1: array technology/partial DNA sequence identification by hybridization,footprinting,full identification by RNA sequencing [Yeastract]; PMID 30016623, 24170807, 16371132
- MFA2: footprinting,full identification by RNA sequencing [Yeastract]; PMID 30016623, 24170807
- AMK1: footprinting,full identification by RNA sequencing [Yeastract]; PMID 30016623, 24170807
- STR2: footprinting,full identification by RNA sequencing [Yeastract]; PMID 30016623, 24170807
- DDR2: footprinting,full identification by RNA sequencing [Yeastract]; PMID 30016623, 24170807
- FMP45: footprinting,full identification by RNA sequencing [Yeastract]; PMID 30016623, 24170807
- SRY1: footprinting,full identification by RNA sequencing [Yeastract]; PMID 30016623, 24170807
- TOS3: array technology/partial DNA sequence identification by hybridization,footprinting,full identification by RNA sequencing [Yeastract]; PMID 30016623, 24170807, 16371132
- RPC10: footprinting [Yeastract]; PMID 30016623, 24170807
- ERO1: array technology/partial DNA sequence identification by hybridization,footprinting,full identification by RNA sequencing,northern blot [Yeastract]; PMID 16292667, 16371132, 25275008, 20385592, 16880382, 30016623 and 2 more
- LHS1: array technology/partial DNA sequence identification by hybridization,electrophoretic mobility shift assay,footprinting,full identification by RNA sequencing,northern blot [Yeastract]; PMID 9545334, 16371132, 16880382, 30016623, 9348528, 24170807 and 1 more
- YAT2: footprinting [Yeastract]; PMID 30016623, 24170807
- EMP46: footprinting,full identification by RNA sequencing [Yeastract]; PMID 30016623, 24170807
- GFA1: footprinting,full identification by RNA sequencing [Yeastract]; PMID 30016623, 24170807
- TDA6: footprinting,full identification by RNA sequencing [Yeastract]; PMID 30016623, 24170807
- ACO2: footprinting,full identification by RNA sequencing [Yeastract]; PMID 30016623, 24170807
- RDH54 (DNA-dependent ATPase RDH54): footprinting,full identification by RNA sequencing [Yeastract]; PMID 30016623, 24170807
- PRM5: footprinting,full identification by RNA sequencing [Yeastract]; PMID 30016623, 24170807
- PTH1: footprinting,full identification by RNA sequencing [Yeastract]; PMID 30016623, 24170807
- IRC13 (Irc13p): footprinting [Yeastract]; PMID 30016623, 24170807
- YET2: array technology/partial DNA sequence identification by hybridization,footprinting,full identification by RNA sequencing [Yeastract]; PMID 25275008, 30016623, 24170807, 16371132
- RPL8A: footprinting,full identification by RNA sequencing [Yeastract]; PMID 30016623, 24170807
- MET5 (sulfite reductase (NADPH) subunit beta): footprinting [Yeastract]; PMID 30016623, 24170807
- RTA1: footprinting,full identification by RNA sequencing [Yeastract]; PMID 25275008, 30016623, 24170807
- NVJ1: footprinting,full identification by RNA sequencing [Yeastract]; PMID 30016623, 24170807
- UTP9: footprinting,full identification by RNA sequencing [Yeastract]; PMID 30016623, 24170807
- SET5 (S-adenosylmethionine-dependent methyltransferase): footprinting,full identification by RNA sequencing [Yeastract]; PMID 30016623, 24170807
- ERG9: footprinting,full identification by RNA sequencing [Yeastract]; PMID 30016623, 24170807
- SEC63: array technology/partial DNA sequence identification by hybridization,footprinting,full identification by RNA sequencing [Yeastract]; PMID 30016623, 24237754, 24170807
- POL4: footprinting [Yeastract]; PMID 30016623, 24170807
- HRD1: array technology/partial DNA sequence identification by hybridization,footprinting,full identification by RNA sequencing [Yeastract]; PMID 30016623, 24170807, 16371132
- YHR210C: footprinting,full identification by RNA sequencing [Yeastract]; PMID 30016623, 24170807
- HEM12: footprinting [Yeastract]; PMID 30016623, 24170807
- BOP2: footprinting,full identification by RNA sequencing [Yeastract]; PMID 30016623, 24170807
- HXT5: footprinting,full identification by RNA sequencing [Yeastract]; PMID 30016623, 24170807
- MEP1: array technology/partial DNA sequence identification by hybridization,footprinting,full identification by RNA sequencing [Yeastract]; PMID 24170807, 30016623, 16880382
- FLO11 (Flo11p): footprinting,full identification by RNA sequencing,reverse transcription pcr [Yeastract]; PMID 23794510, 30016623, 24170807
- TDA11 (Tda11p): footprinting,full identification by RNA sequencing [Yeastract]; PMID 30016623, 24170807
- YBR027C: footprinting [Yeastract]; PMID 30016623, 24170807
- ECM27: array technology/partial DNA sequence identification by hybridization,footprinting,full identification by RNA sequencing [Yeastract]; PMID 25275008, 30016623, 24170807, 16371132
- YHR033W: footprinting,full identification by RNA sequencing [Yeastract]; PMID 30016623, 24170807
- YGL194C-A: footprinting,full identification by RNA sequencing [Yeastract]; PMID 25275008, 30016623, 24170807
- YHI9: footprinting,full identification by RNA sequencing [Yeastract]; PMID 30016623, 24170807
- RTS3: array technology/partial DNA sequence identification by hybridization,footprinting,full identification by RNA sequencing [Yeastract]; PMID 30016623, 24170807, 16371132
- DIC1: footprinting,full identification by RNA sequencing [Yeastract]; PMID 30016623, 24170807
- YFR057W: footprinting [Yeastract]; PMID 30016623, 24170807
- YNR061C: footprinting,full identification by RNA sequencing [Yeastract]; PMID 30016623, 24170807
- YHK8: footprinting,full identification by RNA sequencing [Yeastract]; PMID 30016623, 24170807
- GWT1: footprinting,full identification by RNA sequencing [Yeastract]; PMID 30016623, 24170807
- SDH6 (Sdh6p): footprinting [Yeastract]; PMID 30016623, 24170807
- THR1: footprinting,full identification by RNA sequencing [Yeastract]; PMID 30016623, 24170807
- CBP2 (Cbp2p): footprinting,full identification by RNA sequencing [Yeastract]; PMID 30016623, 24170807
- FLO9: footprinting [Yeastract]; PMID 30016623, 24170807
- SPG3: footprinting [Yeastract]; PMID 30016623, 24170807
- NMD3: footprinting,full identification by RNA sequencing [Yeastract]; PMID 30016623, 24170807
- ARG4: footprinting,full identification by RNA sequencing [Yeastract]; PMID 30016623, 24170807
- MLG1: footprinting [Yeastract]; PMID 30016623, 24170807
- AUS1: footprinting,full identification by RNA sequencing [Yeastract]; PMID 30016623, 24170807
- COX5B: footprinting [Yeastract]; PMID 30016623, 24170807
- YGL081W: footprinting,full identification by RNA sequencing [Yeastract]; PMID 30016623, 24170807
- MMF1: footprinting,full identification by RNA sequencing [Yeastract]; PMID 30016623, 24170807
- NSG1: footprinting,full identification by RNA sequencing [Yeastract]; PMID 30016623, 24170807
- IZH4: footprinting,full identification by RNA sequencing [Yeastract]; PMID 30016623, 24170807
- RRI2: footprinting,full identification by RNA sequencing [Yeastract]; PMID 30016623, 24170807
- SKN7: footprinting [Yeastract]; PMID 30016623, 24170807
- CYB2 (L-lactate dehydrogenase (cytochrome)): footprinting [Yeastract]; PMID 30016623, 24170807
- ORT1: footprinting,full identification by RNA sequencing [Yeastract]; PMID 30016623, 24170807
- YHR140W: footprinting,full identification by RNA sequencing [Yeastract]; PMID 30016623, 24170807
- GSC2: footprinting,full identification by RNA sequencing [Yeastract]; PMID 30016623, 24170807
- YAR009C: footprinting,full identification by RNA sequencing [Yeastract]; PMID 30016623, 24170807
- RSF2: footprinting [Yeastract]; PMID 30016623, 24170807
- ORM2 (sphingolipid homeostasis protein ORM2): array technology/partial DNA sequence identification by hybridization,footprinting,full identification by RNA sequencing [Yeastract]; PMID 30016623, 24170807, 16371132
- YNR014W: footprinting,full identification by RNA sequencing [Yeastract]; PMID 30016623, 24170807
- SAP4: footprinting,full identification by RNA sequencing [Yeastract]; PMID 30016623, 24170807
- RPS22B: footprinting,full identification by RNA sequencing [Yeastract]; PMID 30016623, 24170807
- -: footprinting,full identification by RNA sequencing [Yeastract]; footprinting [Yeastract]; PMID 30016623, 24170807
- YER186C: footprinting [Yeastract]; PMID 30016623, 24170807
- YER121W: footprinting [Yeastract]; PMID 30016623, 24170807
- PIR5: footprinting,full identification by RNA sequencing [Yeastract]; PMID 30016623, 24170807
- BRL1: footprinting [Yeastract]; PMID 30016623, 24170807
- YOR385W: footprinting,full identification by RNA sequencing [Yeastract]; PMID 30016623, 24170807
- LEU4: footprinting,full identification by RNA sequencing [Yeastract]; PMID 30016623, 24170807
- SPO21: footprinting [Yeastract]; PMID 30016623, 24170807
- SKM1 (putative serine/threonine protein kinase SKM1): footprinting [Yeastract]; PMID 30016623, 24170807
- YPS3: footprinting,full identification by RNA sequencing [Yeastract]; PMID 30016623, 24170807
- YHR138C (uncharacterized protein): footprinting,full identification by RNA sequencing [Yeastract]; PMID 30016623, 24170807
- YGR201C (uncharacterized protein): footprinting,full identification by RNA sequencing [Yeastract]; PMID 30016623, 24170807
- STF2: array technology/partial DNA sequence identification by hybridization,footprinting,full identification by RNA sequencing [Yeastract]; PMID 30016623, 24170807, 16371132
- HIS1: footprinting,full identification by RNA sequencing [Yeastract]; PMID 30016623, 24170807
- YPL152W-A: footprinting [Yeastract]; PMID 30016623, 24170807
- ALF1: array technology/partial DNA sequence identification by hybridization,footprinting,full identification by RNA sequencing [Yeastract]; PMID 24170807, 30016623, 16880382
- SEC72: array technology/partial DNA sequence identification by hybridization,footprinting,full identification by RNA sequencing [Yeastract]; PMID 30016623, 24237754, 24170807, 16371132
- FOX2: footprinting [Yeastract]; PMID 30016623, 24170807
- 1466522: footprinting [Yeastract]; PMID 30016623, 24170807
- MYO1 (myosin 1): footprinting [Yeastract]; PMID 30016623, 24170807
- TOM71 (protein channel TOM71): footprinting [Yeastract]; PMID 30016623, 24170807
- YPT53: footprinting,full identification by RNA sequencing [Yeastract]; PMID 30016623, 24170807
- NEM1 (Nem1-Spo7 phosphatase catalytic subunit NEM1): footprinting [Yeastract]; PMID 30016623, 24170807
- WSS1: footprinting,full identification by RNA sequencing [Yeastract]; PMID 30016623, 24170807
- BNA1 (3-hydroxyanthranilate 3,4-dioxygenase): footprinting,full identification by RNA sequencing [Yeastract]; PMID 30016623, 24170807
- MET14: footprinting,full identification by RNA sequencing [Yeastract]; PMID 30016623, 24170807
- HUA2: footprinting,full identification by RNA sequencing [Yeastract]; PMID 30016623, 24170807
- DFP3: footprinting [Yeastract]; PMID 30016623, 24170807
- SEC59: footprinting,full identification by RNA sequencing [Yeastract]; PMID 30016623, 24170807
- YOR1: footprinting [Yeastract]; PMID 30016623, 24170807
- CRS5: footprinting [Yeastract]; PMID 30016623, 24170807
- PXA2: footprinting [Yeastract]; PMID 30016623, 24170807
- BAG7: footprinting,full identification by RNA sequencing [Yeastract]; PMID 30016623, 24170807
- MED11: array technology/partial DNA sequence identification by hybridization,footprinting,full identification by RNA sequencing [Yeastract]; PMID 30016623, 24170807, 16371132
- ALD2 (aldehyde dehydrogenase (NAD(+)) ALD2): footprinting,full identification by RNA sequencing [Yeastract]; PMID 30016623, 24170807
- OSH6: footprinting,full identification by RNA sequencing [Yeastract]; PMID 30016623, 24170807
- YDR222W: footprinting,full identification by RNA sequencing [Yeastract]; PMID 30016623, 24170807
- YPR015C: footprinting [Yeastract]; PMID 30016623, 24170807
- SCS3 (fatty acyl-CoA diphosphatase): array technology/partial DNA sequence identification by hybridization,footprinting,full identification by RNA sequencing [Yeastract]; PMID 30016623, 24170807, 16371132
- CTR2: footprinting,full identification by RNA sequencing [Yeastract]; PMID 30016623, 24170807
- SPO1: footprinting [Yeastract]; PMID 30016623, 24170807
- AI4: footprinting [Yeastract]; PMID 30016623, 24170807
- MDG1: footprinting,full identification by RNA sequencing [Yeastract]; PMID 30016623, 24170807
- THI4: footprinting [Yeastract]; PMID 30016623, 24170807
- MRL1 (Mrl1p): footprinting,full identification by RNA sequencing [Yeastract]; PMID 30016623, 24170807
- YAP3: footprinting,full identification by RNA sequencing [Yeastract]; PMID 30016623, 24170807
- NIT1: footprinting,full identification by RNA sequencing [Yeastract]; PMID 30016623, 24170807
- UBC8: array technology/partial DNA sequence identification by hybridization,footprinting,full identification by RNA sequencing [Yeastract]; PMID 30016623, 24237754, 24170807
- MRS2: footprinting [Yeastract]; PMID 30016623, 24170807
- YDC1: footprinting [Yeastract]; PMID 30016623, 24170807
- HUT1: footprinting,full identification by RNA sequencing [Yeastract]; PMID 30016623, 24170807
- CPP2: array technology/partial DNA sequence identification by hybridization,footprinting,full identification by RNA sequencing [Yeastract]; PMID 30016623, 24170807, 16371132
- PHO11: footprinting [Yeastract]; PMID 30016623, 24170807
- HOG1: western blot [Yeastract]; PMID 27554843, 24170807
- YHL026C: footprinting,full identification by RNA sequencing [Yeastract]; PMID 30016623, 24170807
- RAD55: footprinting [Yeastract]; PMID 30016623, 24170807
- SBH1: footprinting,full identification by RNA sequencing [Yeastract]; PMID 30016623, 24170807
- DOA4: footprinting,full identification by RNA sequencing [Yeastract]; PMID 30016623, 24170807
- GPD1 (glycerol-3-phosphate dehydrogenase (NAD(+)) GPD1): footprinting,full identification by RNA sequencing [Yeastract]; PMID 30016623, 24170807
- LEU1: array technology/partial DNA sequence identification by hybridization,footprinting,full identification by RNA sequencing [Yeastract]; PMID 24170807, 30016623, 16880382
- KAR3 (Kar3p): inferred by curator [Yeastract]; PMID 8898193, 24170807
- GAR1 (H/ACA snoRNP pseudouridylase subunit GAR1): footprinting [Yeastract]; PMID 30016623, 24170807
- IRC4: array technology/partial DNA sequence identification by hybridization,footprinting,full identification by RNA sequencing [Yeastract]; PMID 30016623, 24170807, 16371132
- INO2: footprinting,full identification by RNA sequencing [Yeastract]; PMID 30016623, 24170807
- HAL1: array technology/partial DNA sequence identification by hybridization,footprinting [Yeastract]; PMID 24170807, 30016623, 16880382
- YPR078C: footprinting,full identification by RNA sequencing [Yeastract]; PMID 30016623, 24170807
- RTC2: footprinting,full identification by RNA sequencing [Yeastract]; PMID 30016623, 24170807
- AI2: footprinting [Yeastract]; PMID 30016623, 24170807
- SSF1: footprinting,full identification by RNA sequencing [Yeastract]; PMID 30016623, 24170807
- TMA17: footprinting,full identification by RNA sequencing [Yeastract]; PMID 30016623, 24170807
- NRP1: footprinting,full identification by RNA sequencing [Yeastract]; PMID 30016623, 24170807
- SEC62 (Sec63 complex subunit SEC62): array technology/partial DNA sequence identification by hybridization,footprinting,full identification by RNA sequencing [Yeastract]; PMID 30016623, 24237754, 24170807, 16371132
- SWP1: array technology/partial DNA sequence identification by hybridization,footprinting,full identification by RNA sequencing [Yeastract]; PMID 30016623, 24170807, 16371132
- ECL1: footprinting,full identification by RNA sequencing [Yeastract]; PMID 30016623, 24170807
- BDF2: footprinting,full identification by RNA sequencing [Yeastract]; PMID 30016623, 24170807
- YIL055C: footprinting,full identification by RNA sequencing [Yeastract]; PMID 30016623, 24170807
- RMD6: footprinting [Yeastract]; PMID 30016623, 24170807
- PHO84: footprinting,full identification by RNA sequencing [Yeastract]; PMID 30016623, 24170807
- SOD2: footprinting,full identification by RNA sequencing [Yeastract]; PMID 30016623, 24170807
- NDE2: footprinting,full identification by RNA sequencing [Yeastract]; PMID 30016623, 24170807
- FLO10 (Flo10p): footprinting,full identification by RNA sequencing [Yeastract]; PMID 30016623, 24170807
- STE5: footprinting,full identification by RNA sequencing [Yeastract]; PMID 30016623, 24170807
- YLR278C: footprinting,full identification by RNA sequencing [Yeastract]; PMID 30016623, 24170807
- YNL034W: footprinting,full identification by RNA sequencing [Yeastract]; PMID 30016623, 24170807
- GFD2: footprinting [Yeastract]; PMID 30016623, 24170807
- ZIP2: footprinting [Yeastract]; PMID 30016623, 24170807
- ERP2: array technology/partial DNA sequence identification by hybridization,footprinting,full identification by RNA sequencing [Yeastract]; PMID 30016623, 24237754, 24170807, 16371132
- SOM1: footprinting,full identification by RNA sequencing [Yeastract]; PMID 30016623, 24170807
- AAT1: footprinting [Yeastract]; PMID 30016623, 24170807
- YCT1: footprinting [Yeastract]; PMID 30016623, 24170807
- ARO3: footprinting,full identification by RNA sequencing [Yeastract]; PMID 30016623, 24170807
- MSC1: footprinting [Yeastract]; PMID 30016623, 24170807
- YHL017W: footprinting,full identification by RNA sequencing [Yeastract]; PMID 30016623, 24170807
- ALD3: footprinting [Yeastract]; PMID 30016623, 24170807
- JLP1: footprinting [Yeastract]; PMID 30016623, 24170807
- SNZ1: footprinting,full identification by RNA sequencing [Yeastract]; PMID 30016623, 24170807
- YMR206W: footprinting,full identification by RNA sequencing [Yeastract]; PMID 30016623, 24170807
- FRE2: footprinting [Yeastract]; PMID 30016623, 24170807
- YDR042C: footprinting [Yeastract]; PMID 30016623, 24170807
- FAA1: footprinting,full identification by RNA sequencing [Yeastract]; PMID 30016623, 24170807
- ARO1: footprinting [Yeastract]; PMID 30016623, 24170807
- STF1: footprinting,full identification by RNA sequencing [Yeastract]; PMID 30016623, 24170807
- CIN5: array technology/partial DNA sequence identification by hybridization,footprinting,full identification by RNA sequencing [Yeastract]; PMID 24170807, 30016623, 16880382
- TAD2: chromatin immunoprecipitation array,footprinting [Yeastract]; PMID 15343339, 30016623, 24170807
- COX1: footprinting [Yeastract]; PMID 30016623, 24170807
- MATALPHA1: footprinting [Yeastract]; PMID 30016623, 24170807
- YLR126C: array technology/partial DNA sequence identification by hybridization,footprinting,full identification by RNA sequencing [Yeastract]; PMID 25275008, 30016623, 24170807, 16371132
- FAR1: array technology/partial DNA sequence identification by hybridization,footprinting,full identification by RNA sequencing [Yeastract]; PMID 24170807, 30016623, 16880382
- URA6: footprinting [Yeastract]; PMID 30016623, 24170807
- MET10: footprinting [Yeastract]; PMID 30016623, 24170807
- YGR122W: array technology/partial DNA sequence identification by hybridization,footprinting [Yeastract]; PMID 24170807, 30016623, 16880382
- SSA4: footprinting [Yeastract]; PMID 30016623, 24170807
- SHU1: footprinting,full identification by RNA sequencing [Yeastract]; PMID 30016623, 24170807
- RED1: footprinting [Yeastract]; PMID 30016623, 24170807
- HSP12: footprinting [Yeastract]; PMID 30016623, 24170807
- PEX18: footprinting,full identification by RNA sequencing [Yeastract]; PMID 30016623, 24170807
- CRF1: footprinting,full identification by RNA sequencing [Yeastract]; PMID 25275008, 30016623, 24170807
- PUN1: footprinting,full identification by RNA sequencing [Yeastract]; PMID 30016623, 24170807
- ARD1: footprinting [Yeastract]; PMID 30016623, 24170807
- RMR1: array technology/partial DNA sequence identification by hybridization,footprinting,full identification by RNA sequencing [Yeastract]; PMID 24170807, 30016623, 16880382
- ARV1: footprinting [Yeastract]; PMID 30016623, 24170807
- FPT1: footprinting [Yeastract]; PMID 30016623, 24170807
- YRF1-3: footprinting [Yeastract]; PMID 30016623, 24170807
- CRG1: footprinting,full identification by RNA sequencing [Yeastract]; PMID 30016623, 24170807
- THI5: footprinting [Yeastract]; PMID 30016623, 24170807
- MUM3: footprinting [Yeastract]; PMID 30016623, 24170807
- COX3: footprinting [Yeastract]; PMID 30016623, 24170807
